GO term: traversing start control point of mitotic cell cycle
Species: Saccharomyces cerevisiae S288C
Database: Gene Ontology annotations
Description: A cell cycle process by which a cell commits to entering S phase via a positive feedback mechanism between the regulation of transcription and G1 CDK activity.
Identifier: GO:0007089
Parent terms: is a positive regulation of G1/S transition of mitotic cell cycle
Aspect: biological process
Evidence codes: IBA biological aspect of ancestor; IEA electronic annotation; IGI genetic interaction; IMP mutant phenotype

Genes annotated directly (13):
- CCR4 (CCR4-NOT core exoribonuclease subunit CCR4): involved in, IMP PMID:15075273
- CDC25 (Ras family guanine nucleotide exchange factor CDC25): involved in, IMP PMID:3021894; IBA
- CLN1 (cyclin CLN1): involved in, IGI with CLN3, CLN2 PMID:2147225; IGI with CLN3, CLN2 PMID:2574633; IEA
- CLN2 (cyclin CLN2): involved in, IGI with CLN3, CLN1 PMID:2147225; IMP PMID:2569741; IGI with CLN3, CLN1 PMID:2574633; IEA
- CLN3 (cyclin CLN3): involved in, IGI with CLN1, CLN2 PMID:2147225; IGI with CLN1, CLN2 PMID:2574633; IMP PMID:2907481; IMP PMID:3062366
- CYS4 (cystathionine beta-synthase CYS4): involved in, IMP PMID:22438835
- DCR2 (phosphoprotein phosphatase): involved in, IMP PMID:15590836
- GID8 (glucose-induced degradation complex subunit GID8): involved in, IMP PMID:15590836
- MSA1 (Msa1p): involved in, IGI with WHI5 PMID:18160399; IMP PMID:18160399
- SDA1 (Sda1p): involved in, IMP PMID:11160833
- WHI3 (mRNA-binding protein WHI3): involved in, IGI with CLN3 PMID:11691832; IMP PMID:11691832
- WHI5 (transcriptional repressor WHI5): involved in, IMP PMID:26390151
- XRN1 (chromatin-binding exonuclease XRN1): involved in, IMP PMID:16240118

Genes annotated directly: involved in, IBA (4):
CLB1 CLB2 CLB5 CLB6
